3M complex
Sus scrofa, Gene Ontology annotations

A protein complex, at least composed of CUL7, CCDC8 and OBSL1, that is required for maintaining microtubule and genome integrity.

Identifier: GO:1990393
Parent terms: is a protein-containing complex
Aspect: cellular component
Evidence codes: IBA biological aspect of ancestor; IEA electronic annotation

Genes annotated directly (5):
- CCDC8 (coiled-coil domain containing 8): part of, IBA; IEA
- FBXW8 (F-box and WD repeat domain containing 8): colocalizes with, IEA
- CUL7 (cullin 7): part of, IBA; IEA
- ANKRA2 (ankyrin repeat family A member 2): colocalizes with, IEA
- OBSL1 (obscurin like cytoskeletal adaptor 1): part of, IBA; IEA
